Organism: Saccharomyces cerevisiae S288C
Source: Gene Ontology annotations
Aspect: cellular component
Evidence codes: IDA direct assay; IPI physical interaction

Genes annotated directly (3):
- VMS1 (Vms1p): part of, IDA PMID:21070972; IPI PMID:21070972
- NPL4 (nuclear protein localization protein 4): part of, IDA PMID:21070972; IPI PMID:21070972
- CDC48: part of, IDA PMID:21070972; IPI PMID:21070972

GO term: Cdc48p-Npl4p-Vms1p AAA ATPase complex
A multiprotein ATPase complex involved in the release of polyubiquitinated proteins, including those damaged by oxidative stress, from the outer mitochondria membrane into the cytoplasm where they are presented to the proteasome for proteolysis, a process also referred to as mitochondria-associated degradation (MAD). In budding yeast, this complex includes Cdc48p, Npl4p and Vms1p.
Identifier: GO:0036266
Synonyms: Cdc48p-Npl4p-Vms1p complex; Vms1-Cdc48-Npl4 complex; Vms1p-Cdc48p-Npl4p complex
Parent terms: is a outer mitochondrial membrane protein complex
